PMC4060771-170289.f1.pdf-622-NEUROD1 NEUROD1
Homo sapiens, Enrichr library Rummagene transcription factors

Study: PMC4060771
Set type: gene sets mined from supplementary tables of open-access papers
Resource: https://rummagene.com/

Genes (45):
- CDKN2A (cyclin dependent kinase inhibitor 2A)
- SHROOM2 (shroom family member 2)
- KRT14 (keratin 14)
- MR1 (major histocompatibility complex, class I-related)
- RND3 (Rho family GTPase 3)
- TSPAN7 (tetraspanin 7)
- FAM3D (FAM3 metabolism regulating signaling molecule D)
- ZNF575 (zinc finger protein 575)
- STX6 (syntaxin 6)
- ENTREP1 (endosomal transmembrane epsin interactor 1)
- JDP2 (Jun dimerization protein 2)
- GPX3 (glutathione peroxidase 3)
- PHLPP2 (PH domain and leucine rich repeat protein phosphatase 2)
- CFAP70 (cilia and flagella associated protein 70)
- TUBB2B (tubulin beta 2B class IIb)
- IFFO2 (intermediate filament family orphan 2)
- DEFB1 (defensin beta 1)
- TMEM45B (transmembrane protein 45B)
- MT1X (metallothionein 1X)
- CLDN7 (claudin 7)
- HRK (harakiri, BCL2 interacting protein)
- CDKN2B (cyclin dependent kinase inhibitor 2B)
- FAXC (failed axon connections homolog, metaxin like GST domain containing)
- PLPP1 (phospholipid phosphatase 1)
- TMEM54 (transmembrane protein 54)
- PCSK5 (proprotein convertase subtilisin/kexin type 5)
- DCLK1 (doublecortin like kinase 1)
- VSTM2A (V-set and transmembrane domain containing 2A)
- MAML2 (mastermind like transcriptional coactivator 2)
- MUSTN1 (musculoskeletal, embryonic nuclear protein 1)
- ST6GALNAC6 (ST6 N-acetylgalactosaminide alpha-2,6-sialyltransferase 6)
- DHRS11 (dehydrogenase/reductase 11)
- SMPD3 (sphingomyelin phosphodiesterase 3)
- CALCOCO2 (calcium binding and coiled-coil domain 2)
- CPA3 (carboxypeptidase A3)
- ACACB (acetyl-CoA carboxylase beta)
- HELZ2 (helicase with zinc finger 2)
- DMTN (dematin actin binding protein)
- MT2A (metallothionein 2A)
- SERTAD2 (SERTA domain containing 2)
- MYO1A (myosin IA)
- CBLN2 (cerebellin 2 precursor)
- VILL (villin like)
- CALHM2 (calcium homeostasis modulator family member 2)
- F2 (coagulation factor II, thrombin)
